Organism: Homo sapiens
Source: Enrichr library Rummagene kinases
Set type: gene sets mined from supplementary tables of open-access papers
Resource: https://rummagene.com/

Genes (713):
CBL, CTHRC1, TEX11, AP5M1, FCHSD2, ZFAND4, KRTAP5-10, FGGY, P4HA2, NFAT5, TAX1BP3, EPGN, SNRNP48, ZNF221, FLNA, IL4R, HEXB, RAD54L, C1QTNF6, ZNF235, FGFR1, TTC9, ZNF490, SPIDR, DHRS9,
CTSC, RHBDL1, GLP2R, CREB3L3, ZC3H12C, CMTM2, GYPA, ALDOB, UBALD2, FAM168B, NAB1, IQCF5, USP47, KATNBL1, KANK3, ATOSA, KCNB1, ZIK1, PMEL, GNA13, ADAM19, GLYCTK, IPO11, GLUD1, LIX1L,
HELT, GPRASP1, CYP4V2, SLC38A9, CLCN3, ZHX1, COL6A6, AMN1, CCDC73, DOK5, THUMPD3, ADA, RGS18, ABCG2, SNX24, CMTM7, EIF3M, MLIP, SH2D3C, RERGL, NOTCH2, TNFSF18, PNMA5, NEMF, IFT22,
GSTK1, SPATA31A7, CPLANE1, NUDT5, TNFRSF8, H3-3A, UGT3A1, SEMA4B, TMEM108, ADGRL1, PGBD2, GPT, GPR75-ASB3, AKR1B10, SPX, MRI1, HBQ1, PLEKHG4, TNFRSF11B, MS4A6E, RAVER1, DPF3, TEX46, GHRH, ELFN1,
PTPN7, KLHL2, GIMAP8, CTAGE15, CSHL1, DUSP19, CEP20, LRTM1, SRP54, AKIP1, SLC25A53, ZNF726, ZNF90, TRMT11, SIGLEC6, ZKSCAN1, HSPB9, FXYD5, ZKSCAN4, TNFRSF10D, EPHA3, FEZ1, LARP4B, TBC1D17, SMNDC1,
VPS26A, PCM1, HNMT, PKD1L1, GFOD1, ASIC5, H3-5, CLDN10, KIF4A, LARP1, SPATA13, STAT1, GPR39, CAMKK1, NOC4L, PLPP4, DAZ2, CYYR1, RANBP10, HPF1, SPATA31A3, BEND4, ENHO, PEX2, GNGT2,
LHX8, MRTO4, PCDHGB8P, ITGA11, NR5A2, HIGD2A, IRAG1, CACNA1E, IPO8, SLC17A3, ATP6V1F, MS4A12, TRANK1, IPCEF1, TNFRSF10C, WDR6, SLCO1B7, TVP23C-CDRT4, CHST5, SNX3, KRTAP5-7, FCER2, ARMC6, HEPHL1, NOL8,
SPATA31A5, NUDT6, ARID3A, PITX2, ZBTB3, TCEANC, TEX36, TNMD, AGBL2, INIP, CASP9, CHST6, ASCC2, UNC79, OOEP, FAM228A, CAGE1, MOB1A, ARHGAP29, MAJIN, RLN3, VDR, ANKRD28, KLHL18, CSDC2,
LCT, CD33, TRIM50, GNA14, ZNF202, TRPC4, NXPE3, HOXD8, TIAL1, RNLS, VN1R3, DOCK4, RETSAT, HNRNPA1, REEP2, TOPBP1, EMX2, GH1, RAET1L, CHAC2, ATPAF2, CEACAM21, NOMO3, NOMO2, SAP130,
ITGB1, FYB2, CD8B, SLC24A3, MFSD2A, SLCO1B1, CALD1, LINGO1, IFT88, CSRNP3, CALHM2, DAZ3, CFC1, ZNF641, DUSP29, BUB1B-PAK6, AGPAT4, MYLIP, IDUA, SPATA31C1, CTAGE1, ZNF787, DRP2, PCDH15, RPL6,
ACADSB, PRRG3, GNPDA2, OLFM3, IFNE, TLX3, NANOGP1, KCNC4, SLC2A6, NEIL2, GPR6, MTNR1B, MAPT, ZKSCAN3, LONRF3, POU6F2, GPX6, TEKTIP1, TNFRSF10B, NECAB2, ZNF708, CYP2J2, FERMT3, FCGR2A, SLC38A4,
SLC31A2, CIZ1, MCM3AP, DISP1, PPP1R1B, GNA12, AKR1B15, CFAP184, DAZ1, ARID3C, CRYAA, MAB21L1, SNRNP40, EDDM3B, ASPNAT, TECRL, RELL1, IFNGR1, DENND10P1, TRIM62, IQCJ, ZNF595, TNK1, MISP, PWWP3B,
BMAL1, LARP4, AOC2, ATXN7, REEP3, IL20, VN1R2, TOPORS, CCT6B, EPS8L2, PLA2G4B, WLS, ATG5, FGD5, MMP8, MRPS18B, NANOGP8, TM4SF5, HMGN1, BAZ1B, MTX3, TRAF5, DEFB107A, SLITRK1, ABHD2,
UGT3A2, BFSP1, TNFRSF1A, TNFRSF1B, ZNF732, RXRG, SGK3, RUFY3, KCNA5, DCSTAMP, SEH1L, SUN1, MIP, DEGS1, DLD, FASTKD5, TMEM255A, DSCAM, SLC33A2, VNN1, ALG14, SGSM2, HDAC2, ABCA13, TMPRSS5,
ZSWIM3, ZNF284, GCM2, EDDM3A, PKP2, NAP1L5, MAP7D1, CHEK2, RAET1E, ENPP1, MFAP2, TVP23C, GLUD2, CRTC2, SP1, KRT2, MS4A6A, NREP, GYPB, BSPH1, HMBOX1, GABRA6, ZPBP2, SLC61A1, EPYC,
JPT1, NKG7, NANOG, RFTN1, SAMD7, FAM185A, TMEM266, SESN1, NAT14, HNRNPA1L3, ADAM20, THNSL1, CTAGE9, TM9SF1, GSTO2, CLCC1, RAI2, USP53, FILIP1, TMEM39A, MOSPD2, SPATA31D1, PAFAH1B2, NEURL1B, PGBD1,
CDK6, SPIN1, ZNF664, JAG2, UCHL1, SLCO2B1, TAB2, MYL10, ACTL9, LANCL3, PROB1, MBOAT1, ADGRF4, MANEA, HMX3, GH2, GRM6, USP27X, NMD3, CD8B2, U2AF2, PATE4, TEC, VCAN, ADO,
ZNF117, ITPR2, ZFAND2B, USP46, TAF1C, TSPAN7, VSIG8, RIMS1, CD226, OBSCN, EMC9, MKNK2, HIGD2B, CEP170, KRTAP5-2, DAZL, FAR1, CKS2, CHRNA7, DELE1, ITGA8, BRIP1, B3GNT8, TUT4, PTPRJ,
CYP4A11, TAOK3, TVP23B, TERB2, TACR3, COL9A1, PRRG4, PSTK, WNK3, SELENOH, GORAB, PTPN9, UPK3B, TNFRSF10A, PLEKHA1, SC5D, IL6, FAF1, MRPL33, AMIGO3, APP, APOA1, SPATA31C2, AP3M2, FMOD,
SPATA31A6, SLC40A1, BDP1, MTHFD2L, SLC4A8, ATP8B2, JTB, FBXO41, CPA6, SAMTOR, CCDC174, GPR179, VSTM2B, RAET1G, RGS11, SH3GL3, CYP4A22, ITPRID1, CFC1B, IP6K2, SLC35G1, PZP, ARMC3, JCHAIN, NOMO1,
PLA2G2F, UBL3, LTO1, COL5A2, IMP4, UTS2B, IRF7, ADAM28, MCTP1, FAM216B, KLHDC3, CHIC1, EDA, BRI3, CD2AP, CAVIN2, SKIC2, CPSF6, FN3K, ZNF513, CTNND1, JMJD7-PLA2G4B, ERMARD, PRSS12, MOSPD1,
ABCA3, NFATC4, SAG, TAF5L, NRDC, TIMM21, PROK1, GLB1, CDKN1A, DAZ4, CAST, SAT2, TSHB, CCNI, H2AZ2, RCC2, CTAGE8, PACSIN2, PSMC6, E2F3, B4GALT1, FBXO27, CHRFAM7A, NKTR, PRCP,
REPS2, CTAGE4, CLEC4D, SLC26A11, PRPF38A, SPINT4, DEFB107B, SCIMP, ATP6V1C2, TACR1, TLR8, PRAG1, VPS9D1, DUOXA1, RIGI, KBTBD13, NUBP2, NTMT2, PAK6, ATP5ME, ASB3, SAR1B, SCRG1, HOXA11, PIR,
LRCH3, POU2F2, WDR43, ZNF716, KRT33A, SPATA31A1, SERPINA12, MINAR2, SRSF1, MS4A2, TFEB, NKAPD1, PGAP6, PSMA6, DEUP1, RPRD1B, SLC16A1, ZNF365, PLAAT5, STAMBPL1, ZNF728, ITGAM, RAB38, HDDC2, GALNT12,
DNAJC12, ITGA9, SNCB, MYOC, PCYOX1, TMEM89, NANOS2, GCGR, PIP4P1, TMED6, CSH2, SACK1A, GYPE, GPR26, ZDHHC17, PIP4K2B, LTA4H, IL23R, SHTN1, DNTT, NR1I2, PIK3R1, LGI3, PPP6C, RPS6KA6,
MAF, PCED1A, SYNCRIP, ARHGAP36, ZNF667, TC2N, C8orf44-SGK3, STOM, ZDHHC18, PCDHGA6, TENT5D, ODAD2, CHUK, USP42, SFXN1, MIA2, EPC2, BNIP1, HDAC8, P2RY1, ZNF718, ERGIC1, SLC36A1, CHFR, EIF5A2,
YARS1, HNRNPA1L2, FBXL8, NDFIP2, NRF1, TPM2, MAPKAPK2, CCSER2, ADSL, HERPUD2, FXYD7, CENPC, STX3, TPRKB, KSR2, CRBN, ECSIT, GLRB, AAMDC, SCHIP1, ITPKC, PER2, SNX9, BRD7, BRCA1,
UNK, ABCC9, DENND10, MORC4, CTAGE6, MOG, KIF15, BAZ2B, CCDC7, FBXL13, MFSD11, FKBP9, P2RX7, PPP1R3A, PPIG, NYAP1, SLC13A1, ALDH6A1, ARID3B, LRIG2, SPATA31E1, STAU1, HACD1, SLC38A11, KPNA3,
GCLC, EYA3, SLCO1B3, ANAPC4, ICA1L, CSH1, ZNF606, SPOCD1, EHMT1, SERPINE2, KIF4B, TBC1D21, SLC37A2

Set: PMC8575930-42003 2021 2770 MOESM6 ESM.xlsx-Sheet1-Supplementary Table 4 Resistance Causing Hits In The SIRT Inhibitor GW CRISPR Screen In SUM149 Cells Exposed To SF0 Of EX527 MASTL
Study: PMC8575930
